Organism: Canis lupus familiaris
Source: Gene Ontology annotations
Aspect: biological process
Evidence codes: IEA electronic annotation

Genes annotated directly (2):
- LHX1 (LIM homeobox 1): involved in, IEA
- OSR1 (odd-skipped related transcription factor 1): involved in, IEA

GO term: positive regulation of gastrulation
Any process that activates or increases the frequency, rate or extent of gastrulation.
Identifier: GO:2000543
Parent terms: is a regulation of gastrulation; is a positive regulation of embryonic development
Regulates: positively regulates gastrulation
